Colic
Rattus norvegicus, Rat Genome Database disease ontology annotations

A clinical syndrome with intermittent abdominal pain characterized by sudden onset and cessation that is commonly seen in infants. It is usually associated with obstruction of the INTESTINES; of the CYSTIC DUCT; or of the URINARY TRACT.

Identifier: DOID:9002677
Synonyms: Abdominal Cramp; Abdominal Cramps; Infantile Colic
Parent terms: is a Infant, Newborn, Diseases
Evidence codes: ISO sequence orthology

Genes annotated directly (1):
- Hnf1a (HNF1 homeobox A): ISO from ClinVar PMID:25741868
